Microphthalmia syndromic 6
Homo sapiens, Enrichr library Rare Diseases GeneRIF ARCHS4 Predictions

Set type: genes associated with a disease
Resource: https://www.ncbi.nlm.nih.gov/gene/about-generif

Genes (200):
AC008686.1, ACCSL, ACTL8, ACVR1B, ACVR2B, ADGRL1, AFDN, ARAP3, ARHGEF10, ARHGEF11, ARHGEF40, ARK2C, ARMC3, ARVCF, ASAP1, ASPNAT, ATN1, ATP1A2, ATP1B2, B3GAT1, B4GALNT4, BCORL1, BOD1, BRWD1, C11orf40,
CACHD1, CACNG7, CADM4, CCDC146, CD81, CDC14B, CECR2, CERS1, CFAP251, CFAP58, CHD7, CIC, CNTFR, CRB2, CREBBP, CROCC, CSNK1E, CTXN1, DAB2IP, DDR1, DDX17, DNAJB2, DTNA, DTX3, DYNLL2,
EFS, ENKUR, ENTREP1, EP300, EP400, EXTL3, FAM13A, FAM168A, FAM81B, FAXDC2, FBXL7, FEM1A, FGFR1, FLCN, FMNL2, FOXG1, FOXO4, GDF9, GDI1, GLI3, GPRC5B, GPT2, GTF2IP1, HCFC1, HIP1,
HIPK2, HS6ST3, HYCC2, IFT140, IQCK, IQSEC1, IQUB, ITGA7, ITPKB, KCTD2, KDM6B, KIAA1549L, KIF1B, KNDC1, KPNA7, LLGL1, LRIG1, LRRC4, LRRC4B, LRRN1, MAPK4, MAPK8IP1, MCF2L, MEGF8, MEPCE,
MEX3A, MGRN1, MICAL3, MIDN, MLLT1, MPDZ, MSI2, MT-ND3, MTMR10, MTSS2, MYH10, NACC2, NCOR2, NDRG2, NEO1, NFIC, NISCH, NLGN2, NLRP11, NLRP4, NLRP9, NOVA2, NRBP2, OBSL1, OOEP,
PBX2, PKD1, PLCG1, PLXNB1, POU3F3, PRDM16, PRKACA, PROS1, PRR12, PRRC2B, PTOV1, PTPRS, QKI, RAB5B, RALGDS, RCOR2, REC114, RERE, RGMA, RND2, RP11-329N22.2, SALL1, SALL2, SALL4, SAMD4A,
SELENON, SHC2, SIN3B, SLC22A17, SMARCD3, SMO, SNN, SNX25, SORBS1, SOX21, SPDYC, SRCAP, SRRM2, SSBP3, SYNGAP1, TBC1D16, TECPR2, TEF, THRA, TKTL1, TLE1, TMT1A, TNPO2, TNRC6A, TOM1L2,
TOMM70, TRAK1, TRIM77, TSPAN18, TTL, TTYH3, TUBB8, TUBB8P7, UBE2R2, ULK1, VANGL2, WASF3, WBP2, WDTC1, WEE2, WNK2, ZCCHC14, ZER1, ZFTA, ZIC1, ZNF219, ZNF358, ZNF618, ZNF840P, ZSCAN18
